Phenotype: abnormal nuclear transport during meiosis
Species: Schizosaccharomyces pombe
Database: PomBase single-locus phenotype annotations
Description: A cellular process phenotype in which nuclear transport is abnormal during one or both meiotic nuclear divisions.
Identifier: FYPO:0005574
Parent terms: is a transport phenotype during vegetative growth; is a abnormal nuclear transport

Genes whose perturbation gives this phenotype (1):
- nup132 (nucleoporin, WD repeat Nup132): nup132delta (deletion, microscopy) PMID:26483559
